Organism: Homo sapiens
Source: TransmiR v3, literature

Regulated microRNAs, direction not stated (2):
- hsa-mir-221: PMID 20203269
- hsa-mir-222: PMID 20203269

Transcription factor: PSMD9 (proteasome 26S subunit, non-ATPase 9)
